Gene set: PMC3004331__F3
Species: Homo sapiens
Database: Harmonizome dataset PFOCR Pathway Figure Associations 2023
Description: Differential host transcriptional responses within the acute-phase response pathway in r1918-infected WT, TNFRKO, and IL1RKO mice at 1, 3, and 5 dpi (Pathway Figure Optical Character Recognition, )
Study: PMC3004331
Link: https://pfocr.wikipathways.org/figures/PMC3004331__F3.html
Set type: pathway

Genes (31):
AGT AHSG APOH C2 C3 C5 CP ECSIT ELK1 F2 FGA FGB FGG FN1 HAMP HP HPX HRG IL6R LBP MTOR MYD88 PDK1 SERPINA1 SERPINA3
SOD2 STAT3 TF TRADD TRAF6 VWF
